Phosphoethanolamine
Homo sapiens, Harmonizome dataset MW Enzyme Metabolite Associations

Link: https://www.kegg.jp/entry/C00346
Set type: metabolite
Association: protein-metabolite associations from low-throughput or high-throughput metabolomics studies
Measurement: association by data aggregation

Genes (7):
CHKA SGPL1 ETNK1 PCYT2 PHOSPHO1 CHKB ETNK2
